Leonia cymosa: curated Gene Ontology annotations
Source: UniProt-GOA
Evidence codes: IDA direct assay

defense response (biological process, GO:0006952)
- P84637 (Cycloviolin-A): involved in, IDA PMID:10813905
- P84638 (Cycloviolin-B): involved in, IDA PMID:10813905
- P84639 (Cycloviolin-C): involved in, IDA PMID:10813905
- P84640 (Cycloviolin-D): involved in, IDA PMID:10813905
